# SP in dysgranular insular cortex

Organism: Homo sapiens
Source: Harmonizome dataset Allen Brain Atlas Prenatal Human Brain Tissue Gene Expression Profiles
Set type: tissue
Association: gene-tissue associations by differential expression of gene across tissues
Measurement: gene expression by microarray

High expression (253):
ZBTB34 NR4A2 GRIK2 GALR2 NHERF4 LOC389332 GPR173 PAGE1 SPRY2 DKK1 IL18R1 BHMT FARP1 NMT2 TG SFTA1P CEL GRK3 NUDCD3 PATL2 VIT RASGEF1C SLC8A3 SCGB2B2 SLC26A8
HCRTR2 UBQLN4 TTTY21 PNMA2 TMEM71 SRPK1 GUCY2C LRP1B CACNG3 SPSB1 GPR139 CDH10 KLF11 ACTA1 PTPRK LETR1 CDH3 PP12613 KPLCE LMOD3 KCNF1 SEC14L5 KHDRBS3 GNB4 MACROD1
MARK4 SULF1 XPA GSDME DERA LAYN C19orf25 SMIM43 PCLO TNFAIP3 SERTM1 PPP1R1B CHRM3 ZCWPW1 CERCAM RALGPS2 B3GALT2 LMO3 ENTREP2 ART3 NUDT4 HAS3 STK32B GNAZ CPVL
ANGPTL5 MYT1L CAMK2N1 TFAP2D CARS1 YPEL3 NTNG2 ARL10 SDK1 ARG1 GRP TAL2 WNT11 GRXCR1 TLL1 SH2D4A SYN3 NGEF DPEP2 METRNL ZBTB38 DPP10 ITPK1 TMEM171 FBXW7
HTR7 ZDHHC17 FOSL2 ZNF772 SOX5 CD84 LOC440434 SNRNP35 LRRC8E TRHDE ASB13 HS6ST1 HSFX1 TCEA1 CILK1 AGK KRT83 DYRK2 TTLL7 NRG3 DNAJB2 TMEM163 NF2 KRTAP10-5 PRKCE
ZNF282 NSD3 ADAMTS8 FBXO40 RAP2A KALRN RAB11B KIF21B LMO4 HOMER1 TRIL NPPA AICDA KCNQ5 FGF18 ZNF133 FNDC1 GNG2 CHST12 RHCG CLASP2 DOC2A SLFNL1 NPY PRICKLE2
PRSS47P LHFPL2 NUAK1 CBS HECA DSE POPDC2 ARMH1 MGC12916 PPM1G ST3GAL1 CROCCP3 SYT13 EIF3CL NAV2 HID1 ABCC3 ABI3BP CYTH1 AKAP8L PGAP3 ADCY1 PCDH10 CDH12 CD1D
SMARCA2 VPS13B BCAS3 CALN1 TEX2 COG1 SLN LINC02909 SCAMP5 ARCN1 UNC45B DRD1 ARMS2 CARD10 STMN4 GRB2 MOSMO IL18RAP CTNND2 RECQL5 FANCE FABP3 CADM3 KCTD12 PBX4
FKBP5 FAM107B LRSAM1 MS4A13 GRHL2 LAIR2 MUC5AC TNIP1 SLC18A1 FAP USP2 SRGAP2 TMEM169 ZNF417 GPR37 ENOX1 IL12RB2 KLHL14 FAM217B HIPK3 CIDEA MAN2A2 ADTRP KIF16B KCNMB4
CDKL2 PIK3CG ATXN7L1 SNAP47 FZD7 CFHR4 AKAP7 CEP63 XKR4 COL13A1 RAPGEF2 CFAP57 ZNF721 CDH13 VXN USP11 ABCA4 PITPNM2 ZNF827 OPRK1 PIK3C2G OR5M8 EIF4E1B GSX2 SAMD5
ARFGEF2 PPFIBP1 MEIOC

Low expression (166):
SLC27A6, SLC38A6, DYNLRB2, TEAD1, LILRB2, LOC100272217, POC5, ATP5PF, TMEM254, GADD45G, FAM91A1, PARPBP, TDRP, ACAP2, RBBP8, GNRH1, KIRREL2, IPPK, CEP83-DT, YY2, TDRD12, CEP112, PAFAH2, PABIR3, SPMIP4,
PAWR, ARPIN, ARHGAP28, POU4F1, PDE8A, ELP6, SETD6, PMCHL2, CCDC88C, GEMIN6, DTWD2, ELOVL7, GABRE, RPAP3, SH3PXD2B, LUZP1, TMEM176A, CCDC18, SOCS4, OR1D5, WNT5A, OXNAD1, PJVK, OR7G1, ARHGEF16,
HESX1, TIAM1, HNRNPU, TSGA10IP, PIGC, BET1, FBXO47, FANK1, TMEM176B, CBR4, MS4A6A, LOC100147773, MRPS33, SPATA45, TRADD, MESTIT1, HDHD5-AS1, MCTP2, RMDN2, ARHGAP29, IL1R2, CMPK2, ANKFN1, FAM162A, CD58,
RHBG, ZNF664, AIMP1, IL2RG, SPTLC3, ST14, PIGL, SSR4P1, SPAG5, MSH3, PDZD8, ASCL4, ANO6, CLOCK, ALDH18A1, NKX3-1, CCDC102A, B3GNT9, DNAL1, TNFSF13, BTBD7, PRRG1, CTAGE9, NUDT17, TGFBR1,
TARS2, OR2T33, MRPS17, GBP3, TMTC4, OSMR, HPSE, SPACA6, TNKS, OXER1, HCG9, GALNT7, UBR1, PCSK1, MAK16, CCDC61, BAG4, EXPH5, STK3, FBP1, LPXN, COL6A2, ACTL6A, EDNRA, SEC16B,
FFAR2, TAS2R20, GCNT3, LOC100288798, CEPT1, PLCD3, EXOC3L1, KIF19, SLAMF9, PMEL, EBF3, HSD17B4, SYNE3, C9orf43, DNASE1, SNX5, ESYT1, UBQLNL, MRPL42, METTL27, SCGB2A1, BTN2A1, SLC26A2, LRRC37A16P, DNAJB11,
PCDHGA5, KRTAP5-5, DPY19L1, LINC01590, MYH9, DRD2, MYOZ3, HFE, MEI1, TMEM67, UBAP1L, STARD9, NWD1, POLD4, RPS6KA6, LTO1
